microRNA set: Dirc2
Species: Mus musculus
Database: miEAA, miRTarBase mature

microRNAs (3):
mmu-miR-34b-5p, mmu-miR-5101, mmu-miR-301b-3p
